bile duct adenocarcinoma
Homo sapiens, Alliance of Genome Resources disease annotations

A bile duct carcinoma that derives from epithelial cells of glandular origin.

Identifier: DOID:4896
Parent terms: is a adenocarcinoma; is a bile duct carcinoma
Child terms with annotated genes: extrahepatic bile duct adenocarcinoma (4); cholangiocarcinoma (114)
Evidence codes: IEP expression pattern

Associated genes (1):
- SLC7A5 (solute carrier family 7 member 5): marker, IEP PMID:24131658

Further genes annotated to more specific terms (113):
- ABCC2 (ATP binding cassette subfamily C member 2)
- ADRB2 (adrenoceptor beta 2)
- ALB (albumin)
- ALOX5 (arachidonate 5-lipoxygenase)
- ANXA2 (annexin A2)
- ANXA8 (annexin A8)
- APC (APC regulator of Wnt signaling pathway)
- APOA1 (apolipoprotein A1)
- ARID1A (AT-rich interaction domain 1A)
- ASPH (aspartate beta-hydroxylase)
- ATG101 (autophagy related 101)
- BAP1 (BRCA1 associated deubiquitinase 1)
- BECN1 (beclin 1)
- BRAF (B-Raf proto-oncogene, serine/threonine kinase)
- CDKN2A (cyclin dependent kinase inhibitor 2A)
- CST1 (cystatin SN)
- CYCS (cytochrome c, somatic)
- EPO (erythropoietin)
- EPOR (erythropoietin receptor)
- EZH2 (enhancer of zeste 2 polycomb repressive complex 2 subunit)
- FAS (Fas cell surface death receptor)
- FASLG (Fas ligand)
- FGF2 (fibroblast growth factor 2)
- FOXP3 (forkhead box P3)
- FSCN1 (fascin actin-bundling protein 1)
- FUT1 (fucosyltransferase 1 (H blood group))
- FUT2 (fucosyltransferase 2 (H blood group))
- GATA6 (GATA binding protein 6)
- GNAS (GNAS complex locus)
- GSTM1 (glutathione S-transferase mu 1)
- GSTP1 (glutathione S-transferase pi 1)
- HDAC6 (histone deacetylase 6)
- HGF (hepatocyte growth factor)
- HSP90AA1 (heat shock protein 90 alpha family class A member 1)
- HSP90AB1 (heat shock protein 90 alpha family class B member 1)
- IDH2 (isocitrate dehydrogenase (NADP(+)) 2)
- IL1R2 (interleukin 1 receptor type 2)
- IL4R (interleukin 4 receptor)
- IL6 (interleukin 6)
- INS (insulin)
- KIT (KIT proto-oncogene, receptor tyrosine kinase)
- KMT2C (lysine methyltransferase 2C)
- KRAS (KRas proto-oncogene, GTPase)
- KRT7 (keratin 7)
- LCN2 (lipocalin 2)
- LRP1B (LDL receptor related protein 1B)
- MDM2 (MDM2 proto-oncogene)
- MET (MET proto-oncogene, receptor tyrosine kinase)
- MGMT (O-6-methylguanine-DNA methyltransferase)
- MIR152 (microRNA 152)
- MIR155 (microRNA 155)
- MIR192 (microRNA 192)
- MIR200B (microRNA 200b)
- MIR21 (microRNA 21)
- MIR221 (microRNA 221)
- MIR494 (microRNA 494)
- MKI67 (marker of proliferation Ki-67)
- MMP2 (matrix metallopeptidase 2)
- MMP9 (matrix metallopeptidase 9)
- MTHFR (methylenetetrahydrofolate reductase)
- MUC1 (mucin 1, cell surface associated)
- MUC16 (mucin 16, cell surface associated)
- MUC2 (mucin 2, oligomeric mucus/gel-forming)
- MUC3A (mucin 3A, cell surface associated)
- MUC4 (mucin 4, cell surface associated)
- MUC5AC (mucin 5AC, oligomeric mucus/gel-forming)
- MUC5B (mucin 5B, oligomeric mucus/gel-forming)
- MUC6 (mucin 6, oligomeric mucus/gel-forming (gene/pseudogene))
- NAT2 (N-acetyltransferase 2)
- NCAM1 (neural cell adhesion molecule 1)
- NOS2 (nitric oxide synthase 2)
- NOTCH1 (notch receptor 1)
- NR1H4 (nuclear receptor subfamily 1 group H member 4)
- OGG1 (8-oxoguanine DNA glycosylase)
- OSBP2 (oxysterol binding protein 2)
- OSBPL7 (oxysterol binding protein like 7)
- PANX2 (pannexin 2)
- PAWR (pro-apoptotic WT1 regulator)
- PBRM1 (polybromo 1)
- PIR (pirin)
- PPIA (peptidylprolyl isomerase A)
- PPP3CA (protein phosphatase 3 catalytic subunit alpha)
- PREX2 (phosphatidylinositol-3,4,5-trisphosphate dependent Rac exchange factor 2)
- PRRG4 (proline rich and Gla domain 4)
- PRSS2 (serine protease 2)
- PRSS56 (serine protease 56)
- PTEN (phosphatase and tensin homolog)
- PTGS2 (prostaglandin-endoperoxide synthase 2)
- RAC1 (Rac family small GTPase 1)
- RASSF8 (Ras association domain family member 8)
- REG1A (regenerating family member 1 alpha)
- RNF39 (ring finger protein 39)
- RNF43 (ring finger protein 43)
- RUNX1 (RUNX family transcription factor 1)
- RUNX3 (RUNX family transcription factor 3)
- SLC4A4 (solute carrier family 4 member 4)
- SLC60A1 (solute carrier family 60 member 1)
- SMAD4 (SMAD family member 4)
- SOCS3 (suppressor of cytokine signaling 3)
- SOX17 (SRY-box transcription factor 17)
- SOX2 (SRY-box transcription factor 2)
- TEP1 (telomerase associated protein 1)
- TERC (telomerase RNA component)
- TGFB1 (transforming growth factor beta 1)
- TGFBR2 (transforming growth factor beta receptor 2)
- THBS1 (thrombospondin 1)
- TNC (tenascin C)
- TNFAIP3 (TNF alpha induced protein 3)
- TTR (transthyretin)
- UGT1A9 (UDP glucuronosyltransferase family 1 member A9)
- WDHD1 (WD repeat and HMG-box DNA binding protein 1)
- WNT9A (Wnt family member 9A)
- XPO1 (exportin 1)
